Organism: Danio rerio
Source: Gene Ontology annotations
Aspect: biological process
Evidence codes: IMP mutant phenotype

Genes annotated directly (1):
- otx1 (orthodenticle homeobox 1): acts upstream of or within, IMP PMID:16510503

GO term: lateral semicircular canal development
The progession of the lateral semicircular canal from its initial formation to the mature structure.
Identifier: GO:0060875
Parent terms: is a semicircular canal development
